Organism: Homo sapiens
Source: Enrichr library Reactome 2022
Set type: genes taking part in a curated pathway
Resource: https://reactome.org/download-data

Genes (11):
- AMY1A (amylase alpha 1A)
- AMY1B (amylase alpha 1B)
- AMY1C (amylase alpha 1C)
- AMY2A (amylase alpha 2A)
- AMY2B (amylase alpha 2B)
- CHIA (chitinase acidic)
- CHIT1 (chitinase 1)
- LCT (lactase)
- MGAM (maltase-glucoamylase)
- PMEL (premelanosome protein)
- TREH (trehalase)

Gene list: Digestion Of Dietary Carbohydrate R-HSA-189085
